17-beta-hydroxysteroid dehydrogenase (NADP+) activity
Gallus gallus, Gene Ontology annotations

Catalysis of the reaction: a 17-beta-hydroxysteroid + NADP+ = a 17-oxosteroid + NADPH + H+.

Identifier: GO:0072582
Parent terms: is a steroid dehydrogenase activity, acting on the CH-OH group of donors, NAD or NADP as acceptor
Child terms with annotated genes: testosterone dehydrogenase (NADP+) activity (3)
Aspect: molecular function
Evidence codes: IEA electronic annotation

Genes annotated directly (1):
- DHRS11 (dehydrogenase/reductase 11): enables, IEA

Further genes annotated to more specific terms (3):
HSD17B12, HSD17B3, SRD5A2
